Set: HP_OLIGOCLONAL_T_CELL_EXPANSION
Species: Homo sapiens
Database: MSigDB 2026.2.Hs, Human Phenotype Ontology
Description: Oligoclonal T cell expansion. The presence of a population of T cells with a restricted T cell receptor (TCR) repertoire derived from a limited number of TCR clones. []
Exact source: HP:0031430

Members (5):
- DCLRE1C (DNA cross-link repair 1C)
- FOXN1 (forkhead box N1)
- POLD3 (DNA polymerase delta 3, accessory subunit)
- RAG1 (recombination activating 1)
- RAG2 (recombination activating 2)
